GO term: endosome to lysosome transport
Species: Mus musculus
Database: Gene Ontology annotations
Description: The directed movement of substances from endosomes to lysosomes.
Identifier: GO:0008333
Parent terms: is a lysosomal transport; is a vesicle-mediated transport
Child terms with annotated genes: endosome to lysosome transport via multivesicular body sorting pathway (19); endosome to lysosome transport of low-density lipoprotein particle (2); neurotransmitter receptor transport, postsynaptic endosome to lysosome (2)
Aspect: biological process
Evidence codes: IBA biological aspect of ancestor; IDA direct assay; IEA electronic annotation; IGI genetic interaction; IMP mutant phenotype; ISO sequence orthology; ISS sequence or structural similarity

Genes annotated directly (23):
- Atg14 (autophagy related 14): acts upstream of or within, ISO PMID:22797916
- Becn2 (beclin 2): acts upstream of or within, ISO PMID:23954414 | involved in, IMP PMID:23954414; IEA; ISO
- Cdx2 (caudal type homeobox 2): acts upstream of or within, IMP PMID:20551175
- Chmp3 (charged multivesicular body protein 3): involved in, ISO; IEA
- Chmp5 (charged multivesicular body protein 5): acts upstream of or within, IMP PMID:16567502
- Dennd3 (DENN domain containing 3): involved in, IGI PMID:21718402; IBA
- Fhip1b (FHF complex subunit HOOK interacting protein 1B): involved in, ISS; IBA; ISO
- Ighg2a (immunoglobulin heavy constant gamma 2A): acts upstream of or within, IDA PMID:11854359
- Kif13a (kinesin family member 13A): involved in, ISS; ISO
- Lipa (lipase A, lysosomal acid type): acts upstream of or within, IMP PMID:33357458
- Mgrn1 (mahogunin, ring finger 1): involved in, IBA; ISO
- Pcdhga3 (protocadherin gamma subfamily A, 3): acts upstream of or within, IMP PMID:21917590
- Plekhf1 (pleckstrin homology and FYVE domain containing 1): involved in, IBA
- Plekhf2 (pleckstrin homology and FYVE domain containing 2): involved in, IBA
- Rab12 (RAB12, member RAS oncogene family): involved in, IMP PMID:21718402
- Rab7 (RAB7, member RAS oncogene family): involved in, IBA; ISO
- Rab7b (RAB7B, member RAS oncogene family): involved in, IBA
- Snapin (SNAP-associated protein): acts upstream of or within, ISO
- Snx16 (sorting nexin 16): involved in, ISS; IBA; IEA; ISO
- Snx27 (sorting nexin family member 27): acts upstream of or within, ISO
- Trak1 (trafficking protein, kinesin binding 1): involved in, IBA; ISO
- Vamp7 (vesicle-associated membrane protein 7): involved in, IBA; ISO; ISS PMID:10888671
- Vps18 (VPS18 CORVET/HOPS core subunit): involved in, IBA; IEA; ISO

Genes annotated directly: involved in, ISO (9):
Vps11, Bin1, Stx7, Stx8, Trak2, Hgs, Tsg101, Vps16, Aldh7a1

Genes annotated directly: involved in, ISS; IEA; ISO (8):
- Aktip (AKT interacting protein)
- Epg5 (ectopic P-granules 5 autophagy tethering factor)
- Gprasp1 (G protein-coupled receptor associated sorting protein 1)
- Hook1 (hook microtubule tethering protein 1)
- Hook2 (hook microtubule tethering protein 2)
- Hook3 (hook microtubule tethering protein 3)
- Mtm1 (X-linked myotubular myopathy gene 1)
- Rhob (ras homolog family member B)

Genes annotated directly: involved in, IEA; ISO (9):
Vps41, Dtx3l, Scyl2, Vps39, Vipas39, Rilp, Sort1, Vps33a, Tgfbrap1

Further genes annotated to more specific terms (20):
- Ap3d1 (adaptor-related protein complex 3, delta 1 subunit)
- Arl8b (ADP-ribosylation factor-like 8B)
- Chmp1a (charged multivesicular body protein 1A)
- Chmp1b (charged multivesicular body protein 1B)
- Chmp1b2 (charged multivesicular body protein 1B2)
- Chmp2a (charged multivesicular body protein 2A)
- Chmp2b (charged multivesicular body protein 2B)
- Chmp4b (charged multivesicular body protein 4B)
- Chmp4c (charged multivesicular body protein 4C)
- Chmp6 (charged multivesicular body protein 6)
- Chmp7 (charged multivesicular body protein 7)
- Lyst (lysosomal trafficking regulator)
- Mvb12a (multivesicular body subunit 12A)
- Rufy4 (RUN and FYVE domain containing 4)
- Snx32 (sorting nexin 32)
- Tpcn2 (two pore segment channel 2)
- Ubxn6 (UBX domain protein 6)
- Vcp (valosin containing protein)
- Vps4a (vacuolar protein sorting 4A)
- Vps4b (vacuolar protein sorting 4B)
